hatching behavior
Drosophila melanogaster, Gene Ontology annotations

The specific behavior of an organism during the emergence from an egg shell. In Drosophila for example, the larva swings its head reiteratively through a semicircular arc, using its mouth hooks to tear apart the chorion in front of it and thus free itself from within the egg shell.

Identifier: GO:0035187
Synonyms: hatching behaviour
Parent terms: is a behavior; part of hatching
Aspect: biological process
Evidence codes: IMP mutant phenotype

Genes annotated directly (3):
- CDase (Ceramidase): involved in, IMP PMID:15356190
- Neto (Neuropilin and tolloid-like): involved in, IMP PMID:22499592
- amon (amontillado): involved in, IMP PMID:10436051
